Set: solutions
Species: Homo sapiens
Database: Harmonizome dataset GeneRIF Biological Term Annotations
Set type: biological term
Association: gene-biological term associations from literature-supported statements describing functions of genes
Measurement: association by literature curation

Genes (23):
- ACP3 (acid phosphatase 3)
- ALB (albumin)
- APOC2 (apolipoprotein C2)
- APP (amyloid beta precursor protein)
- ARSA (arylsulfatase A)
- ATP2B1 (ATPase plasma membrane Ca2+ transporting 1)
- C3 (complement C3)
- CAMP (cathelicidin antimicrobial peptide)
- CCL2 (C-C motif chemokine ligand 2)
- CHKA (choline kinase alpha)
- CLU (clusterin)
- CR2 (complement C3d receptor 2)
- CTSK (cathepsin K)
- ELN (elastin)
- FGF2 (fibroblast growth factor 2)
- IDO1 (indoleamine 2,3-dioxygenase 1)
- LEP (leptin)
- NEU2 (neuraminidase 2)
- RUVBL1 (RuvB like AAA ATPase 1)
- RUVBL2 (RuvB like AAA ATPase 2)
- SGK1 (serum/glucocorticoid regulated kinase 1)
- SOD1 (superoxide dismutase 1)
- USP9Y (ubiquitin specific peptidase 9 Y-linked)
